Factor Viii Deficiency
Homo sapiens, Harmonizome dataset DisGeNET Gene-Disease Associations

An X-linked disease that has_material_basis_in Factor VIII deficiency, which results in the formation of fibrin deficient clots which makes coagulation much more prolonged. The disease is inherited as an X-linked recessive trait. (Human Disease Ontology, DOID_12134)

Link: https://www.disgenet.org/browser/0/1/0/C3494187
Set type: disease
Association: gene-disease associations curated from genetic association studies
Measurement: genetic association by data aggregation from genome-wide association and other genetic association studies

Genes (9):
COX8A, C6, F8, SPRR2A, F5, LMAN1, VWF, MCFD2, F9
